Gene list: DEPDC1
Species: Homo sapiens
Database: Enrichr library Enrichr Submissions TF-Gene Coocurrence
Set type: genes that most often occur with a transcription factor in gene lists submitted by users
Resource: http://amp.pharm.mssm.edu/Enrichr

Genes (299):
ANLN, ANP32E, APOBEC3B, ARHGAP11A, ARHGEF39, ASF1B, ASPM, ATAD2, ATAD5, AUNIP, AURKA, AURKB, BARD1, BHLHE40, BIRC5, BLM, BORA, BRCA1, BRCA2, BRIP1, BUB1, BUB1B, CCDC18, CCDC34, CCNA2,
CCNB1, CCNB2, CCND1, CCNE1, CCNE2, CCNF, CDC20, CDC25A, CDC25B, CDC25C, CDC45, CDC6, CDC7, CDCA2, CDCA3, CDCA4, CDCA5, CDCA7, CDCA8, CDK1, CDK2, CDKN2C, CDKN3, CDT1, CENPA,
CENPE, CENPF, CENPH, CENPI, CENPK, CENPL, CENPM, CENPN, CENPQ, CENPU, CENPW, CEP55, CHAF1A, CHAF1B, CHEK1, CHEK2, CIP2A, CIT, CKAP2, CKAP2L, CKS1B, CKS2, CLSPN, CSE1L, CTPS1,
CXCL10, DBF4, DCK, DDIAS, DDX39A, DEPDC1B, DHFR, DIAPH3, DLGAP5, DNA2, DNAJC9, DNMT1, DONSON, DSCC1, DSN1, DTL, DTYMK, DUSP4, DUSP6, DUT, E2F1, E2F2, E2F7, E2F8, ECT2,
EGR1, EME1, ERCC6L, ESCO2, ESPL1, EXO1, EZH2, FABP5, FAM111B, FANCA, FANCB, FANCD2, FANCI, FBXO5, FEN1, FIGNL1, FOS, FOSL1, FOXM1, G2E3, GAS2L3, GEN1, GGH, GINS1, GINS2,
GINS3, GINS4, GMNN, GPSM2, GTSE1, H1-5, H2AX, H2AZ1, HASPIN, HELLS, HJURP, HMGB2, HMGB3, HMMR, INCENP, IQGAP3, KIF11, KIF14, KIF15, KIF18A, KIF18B, KIF20A, KIF20B, KIF22, KIF23,
KIF2C, KIF4A, KIFC1, KNL1, KNSTRN, KNTC1, KPNA2, LBR, LMNB1, LMNB2, LRIG1, LRP8, LRR1, MAD2L1, MASTL, MCM10, MCM2, MCM3, MCM4, MCM5, MCM6, MCM7, MCM8, MELK, MIS18A,
MIS18BP1, MKI67, MMS22L, MND1, MNS1, MTFR2, MTHFD2, MYBL1, MYBL2, MYC, NASP, NCAPD2, NCAPD3, NCAPG, NCAPG2, NCAPH, NCOA3, NDC1, NDC80, NEIL3, NEK2, NETO2, NSD2, NUF2, NUSAP1,
ODC1, OIP5, ORC1, ORC6, PARPBP, PBK, PCLAF, PCNA, PHF19, PHGDH, PIF1, PIMREG, PKMYT1, PLK1, PLK4, POC1A, POLA1, POLA2, POLE, POLE2, POLQ, POLR1B, PRC1, PRIM1, PRR11,
PSAT1, PSRC1, PTTG1, RACGAP1, RAD51, RAD51AP1, RAD54B, RAD54L, RANBP1, RBL1, RECQL4, RFC3, RFC4, RFC5, RMI2, RNASEH2A, RRM1, RRM2, RTKN2, SACK1D, SAPCD2, SERPINE1, SGO1, SGO2, SHCBP1,
SKA1, SKA3, SKP2, SLC7A11, SLC7A5, SMC2, SMC4, SOAT2, SPAG5, SPC24, SPC25, SPDL1, SPP1, STIL, STMN1, TACC3, TCF19, TICRR, TIMELESS, TIPIN, TK1, TMEM97, TMPO, TOP2A, TPX2,
TRAIP, TRIM59, TRIP13, TROAP, TTF2, TTK, TUBA1B, TUBB, TYMS, UBE2C, UBE2S, UBE2T, UHRF1, USP1, VRK1, VSIG2, WDHD1, WDR62, WDR76, WEE1, XRCC2, ZNF367, ZWILCH, ZWINT
